Organism: Homo sapiens
Source: Enrichr library Rummagene kinases
Set type: gene sets mined from supplementary tables of open-access papers
Resource: https://rummagene.com/

Genes (1109):
RRM2, ATAD2B, XRN1, MATN2, ATXN7L3, ZNF879, FAS, PTBP1, IRGQ, ZNF282, KANK2, NFAT5, PFN1, TOB2, GTF2H2C, SLC7A8, SDC2, ZZEF1, MTA2, DDX3Y, SLC38A12, NOP16, AHNAK, KPNA6, PAK1IP1,
BCAM, TOP1, EXOSC7, MYADM, GUCD1, CLEC7A, CRAT, CDCA4, RRAS, HSP90AA4P, SH3BP4, ACSS2, LMNB2, SHROOM2, LETM1, SLFN5, POLR2D, AURKAIP1, TRPS1, ARRDC1, FN1, UGT2B4, SLC39A8, PEBP1, ATXN1L,
ORC1, ZBTB7A, CRKL, YES1, ENAH, SEMA4D, CISD3, MEX3A, PUS10, PSME2, ZFHX2, ETV6, MGMT, NUP85, HS6ST1, CLDN4, NIP7, E2F4, MAGEA1, POLR2L, TRAF2, PIGW, CENPB, BRI3BP, WNK2,
RAB11FIP4, BIVM, FASN, CACUL1, IVNS1ABP, PC, ZBED4, SNRPD3, LIG3, MGAT4B, KCTD13, NIPSNAP1, TAX1BP3, ARHGAP6, RPS6KB2, NEU1, ILF3, ATG16L2, ACTB, EPS8L2, PCNX3, TRMU, PPP1R10, SNAP23, USP43,
TET3, SLC30A1, NETO1, MRPL58, PRCC, INTS8, E2F2, GLS, TFDP3, POLR2M, LGALS3BP, SLC9A7, VPS18, GRHPR, COASY, CHD4, MRPL55, STXBP5L, RPS6KA1, CHML, LRRC20, SKP2, ANKHD1-EIF4EBP3, MACROH2A1, INTS5,
API5, CEP250, FAM217B, BRD9, NHERF1, DGAT2, SLC25A29, THEM4, NECTIN2, PIGA, ZCCHC24, HADH, VSIG10, TNFRSF10C, KCNU1, SLC5A6, CBX2, AMBRA1, HERC2, SEC23A, RAB8A, MALT1, AFF4, SHMT1, RNF34,
MRPL18, SIPA1L2, CCDC88C, DPP3, SERINC5, VBP1, TPM4, DGCR8, CNP, VWA2, MAGEA6, MAGEA9B, AFMID, MED28, POLR3G, INKA2, FKBP4, MRPS18A, CCDC86, LSR, TPCN1, PACS2, SULT2B1, TARS2, GASK1B,
RNF10, CALM1, RNF213, TOP3B, SENP5, ELOVL1, CCNE1, JARID2, SLC25A10, BCHE, MT-ATP6, CEP170, TECPR2, PRICKLE4, TENM2, ATP5MC3, UNG, FASTKD4, ZDHHC3, PMS2, PRMT7, PPTC7, SELENOW, CARD14, DNA2,
DNAJC11, SLC5A3, CPOX, JMJD7-PLA2G4B, SYT4, POM121, PTK2B, ATP1B3, CLDN12, MCF2L, DSG2, DRG2, PGAM4, NUP155, CYC1, PTGFRN, MAGEA3, NF2, TDP1, PURB, HMGXB3, PNPO, SH3PXD2B, TNFRSF10D, BTAF1,
TNRC6B, MTG1, TEAD3, TIGAR, BDH2, SIPA1, CIART, NREP, LRFN4, SEMA3F, HSP90AA1, SOX12, PTPN1, EEPD1, DDX55, UHRF1, VRK1, UMPS, TRAF4, MICAL2, ACAA1, APEX2, SELENON, BLTP1, PLXNB1,
ACKR3, STXBP4, HYAL2, RHOB, SLCO4A1, UGT2B11, CLCN2, DENND1B, STAP2, SLC60A2, PCNA, ARPP19, SSBP3, PMPCA, GRIK2, PHF13, TAF1B, GIT1, ATP2A2, NCAPH, TPRN, RHOV, GTPBP10, SUOX, URB1,
AP4S1, S1PR3, DUSP3, MCM7, LIMK2, MAGEA12, FNBP1L, FBN1, KMT2C, ARID2, PRKY, RALYL, DUSP5, BLOC1S4, UBAC2, EIF1AD, METTL14, ANAPC2, NUDT19, MUTYH, BDP1, MRPL20, SOX11, GIGYF2, POLR3A,
CBR4, KDM1A, HMGA1, SLC10A3, UBAP2L, CTPS1, ADAMTS1, ZNF592, MAP2K3, DDB2, MAML3, MAGEA9, FEN1, THEM6, CYREN, DTYMK, LRCH4, CDAN1, SLC6A16, ZP1, EME2, ERBB3, CDKN1A, TICRR, SLC51A,
KMT2D, PGP, NFKB2, EDC4, TNFSF15, OTUD7B, PTPRJ, DNM2, ELL, ABCC1, BAZ1B, DYRK2, NLRP7, RAD51, MFAP1, MAP3K14, ZMYND19, BPHL, ASF1B, TENT4A, HSPE1, LRRC8A, BTG2, PDXK, CYB5A,
TAF5, MAGEA10, RRP7A, PTK7, NELFCD, CROT, AP1S3, FOXK2, POU5F1, MRPL44, GPRIN2, BMF, MARK2, TMEM97, CERS6, GINS1, STAT3, MOB1A, PRDX1, RBM15, MT-ND2, SPRYD4, MAFB, PNP, UBAP2,
PTPRF, PRRG1, SRRM2, RRP1B, CCNF, VASP, TMEM184C, LRRC7, PPP6R1, METTL21A, MARS2, EPHA2, NRP1, PLXNB2, NSMF, LDOC1, RNF6, TMEM132A, KIF18B, NUDT4, TTLL6, INPP5J, ZNF217, RETREG3, POLE,
EML4, MAP3K9, PLEKHG5, BCL2L12, CHKA, TLN1, PCSK7, PABPC4, IFITM3, MLLT1, PEX13, DCP2, SLX4, PRPF38B, FLCN, NDN, DLG4, IQGAP2, SIDT2, MCCC1, MEX3B, NLRP2, STIM1, AUP1, XPC,
GATAD2A, EME1, TRMT2A, TM7SF2, MCM10, NARF, TAGLN, KMT2E, TTLL12, ZBTB43, STYX, MMD, FHOD1, TSPAN9, ZBTB22, NINJ1, DUSP4, KIAA1958, CLUH, ANKS1A, ADRB2, BTD, CGN, LYPLA2, TRRAP,
SNRPD2, TIMP2, ASCC3, SYTL2, CDK1, LRRC4C, PLEKHG3, ZSWIM6, SRSF4, DUS1L, UGT2B10, PSMG3, FOXRED2, ZNF561, HLA-DQB1, SIPA1L3, H2AZ1, CHD1, SYNJ1, PFKFB4, NOB1, PLCG1, GALNT3, ZNF444, PPP1R9B,
EGLN3, UGT2B7, ZNF646, CAMKK1, INPPL1, B4GALT6, TBC1D9B, SLC25A11, HSD11B2, PNKD, THRA, LMNB1, VHL, ORC5, FAM222A, MRPS2, SGSM2, CDK2, LZTS2, JAG1, CNOT11, TOP3A, SNED1, SGTA, PPP1R15B,
KDM5A, ZNF746, ZNF580, HTT, NUP62, PPARD, RXRA, DYNLT2, TMC6, RPP14, FRMPD2B, HSPB1, NADK, SYNGR2, OTUD3, NFRKB, DDIAS, ALKBH5, PRPF4, EFNA5, DAPK3, DDX41, EPPK1, MPHOSPH6, TBC1D2B,
TCERG1, PSME1, ACTN4, SPINT1, PPP4C, SLC25A30, AGPAT5, DDX24, MED24, GTF3C4, ZNF687, PIK3IP1, NWD1, CAMK2N1, SSH2, CORO1C, WLS, LRCH1, MAGEA4, ZNF276, ABCG1, JPT1, E2F3, PRORP, BRPF1,
MANEA, DTX2, UQCC5, UBXN7, SBK1, GIPC1, STK25, UCK1, ARAP1, MAGEA2, PHC2, RHBDF1, NDUFB4, FLNA, DTL, ACOT11, FCGBP, PRSS22, CDK8, EXPH5, TAOK3, PLD2, VCL, MTHFD2L, CYTH3,
BRWD3, LDB1, ATP6V1F, CAMK2B, ZNF143, CTPS2, GCAT, MMP24, HLA-DQB2, UPF1, SRRM1, PXN, ZNF692, BICD2, XYLT2, MCM5, PCMTD2, ATP13A1, SIN3A, SRCIN1, BCL2L11, DCAF5, MSS51, COLGALT1, TULP4,
CABLES2, LCP1, XPO6, GOLGA4, EHMT1, NOTCH1, TEF, CPT2, KDM5B, RRP36, SLC25A13, GINS4, ZNF318, TNFRSF10A, CCDC117, ADGRG6, PER1, STARD7, CDK4, SDHA, XAB2, GCN1, ATP5MF, TYSND1, GTF2H2,
PDHX, IFFO2, RFC5, PHRF1, CA11, PRRC2B, EVI5, GAN, TPCN2, MCM2, NUP153, PSKH1, RRP7BP, PLA2G2A, LARGE2, TK1, RPA2, TEAD2, EDC3, IER2, ACOT9, USP31, SYNE2, RPL36A, SMAD6,
DHX33, GPR75, ZFYVE21, PANK2, CLSPN, GSR, SYAP1, TMED3, CPSF4, RBM14, ST14, GPAT4, RAN, RPIA, MCRIP1, NDEL1, NACC1, MBTD1, TP53INP1, ABCC10, PCGF3, TMEM63B, H2BC13, NFKBIA, RAC3,
ZC3H7B, TENT5C, MT-ND3, ZNF507, H2AX, NDUFV2, CSRNP1, LPCAT4, TRIAP1, SPACDR, ZNF532, PRKX, PRMT9, DRAM1, ATP2B1, ARHGAP8, KIF22, KLF13, GTF3C1, PDHA1, MGME1, RECQL4, HCFC1, IRF6, CDC42EP4,
CCDC137, CHD8, CCND1, HACD2, UBE2N, DENND2B, DSTYK, PHF8, PLA2G4B, SLC26A6, SBNO1, SACS, ETNK1, POU5F1B, ZNF703, RBM14-RBM4, PRKCD, GRK6, PYGO2, DLG5, CORO2A, CAPZB, TRIM26, PARS2, PIK3R3,
DCTPP1, SLITRK3, MXD1, FARP2, ASH1L, AGPAT3, TRMT112, CEP20, BARD1, TSR2, MMP7, ZCCHC3, GRAMD1A, HMGCS1, BIN1, MTMR11, FHIP1A, PKNOX1, RAB11FIP2, CISH, UGT2B17, RBM33, NUAK2, MFHAS1, PCNX1,
GGA1, PRRC2C, NBEAL2, PFAS, WDR55, STARD4, MIGA2, PDS5B, WDR26, RAD54L2, MTERF4, PARP1, UBE2NL, MT2A, GM2A, ANXA9, CCAR2, IREB2, EFNA4, TRIM65, EBP, FEM1A, CCDC85C, CRY2, FRAT2,
MSMO1, PRKDC, RITA1, UGT2B28, COL5A2, JMJD4, LRRC47, SMARCA5, BANF1, PRSS27, TBX3, IP6K2, GEMIN4, AVIL, SAPCD2, FOXK1, TNPO2, SNRPB, ANKLE2, TRIM2, MECP2, HNRNPF, MYSM1, MCM3, KCNN2,
LRRC41, IGFBP2, ATP6V0E2, CDH26, LLGL2, ZMAT3, DNMT1, SOCS7, MKRN3, FRMPD2, ASB1, PER2, AKT1, PCYT2, FBXW2, PRRC2A, FBXO22, WNT7B, PAFAH1B2, PIP4K2B, ZNF562, SLC9A5, ADCY3, SLC44A2, AMPD2,
GUSB, PPP2R2D, CHEK2, TCOF1, MDN1, FASTKD5, SLC12A7, RBPMS, CCDC59, TMEM109, RUNX2, RAD54L, MRM3, ADGRA2, MYO1E, STING1, XPNPEP3, GYS1, ANKRD13A, NEIL2, MARVELD2, GET4, CEP72, NHSL3, TRAPPC1,
ARHGDIA, MINAR1, NBEAL1, TIMELESS, MTMR1, MAB21L4, DUSP16, SPG7, RANBP2, TUBA4A, CBLN2, POLR2E, SLC2A6, USP32, GNPDA1, GRHL3, APMAP, KDM1B, ADORA2A, LINS1, DESI2, SNURF, SF3B5, SMARCD2, KCTD5,
SLC35F5, KCTD20, ECHDC3, PRDM15, CRISP3, ANKHD1, ALYREF, UGT2B15, KLK4, TMEM201, USP34, POGLUT2, ZNF367, EPHX1, CCDC9B, RSPRY1, JUNB, CFAP69, HDHD5, FLVCR1, SPEN, MOB3A, ARHGAP10, TOB1, PRDM10,
SRF, HGD, SLC20A1, TONSL, HYCC2, ATAD3C, USP36, ERRFI1, TRPM8, NDUFA2, EEIG1, MT-ND6, RAB17, DFFB, DICER1, RUSC1, NAAA, SECTM1, CNN2, HNRNPAB, CKS2, UBE2O, KLHL28, MCM4, DTNB,
SI, EXO1, TNFRSF21, IGF1R, CEACAM19, GNL3L, TLL1, ERLIN2, CDR2L, ATAD3B, EFCAB11, C1QTNF3, MDH2, RAP2B, PTPN12, RAB25, FARP1, FKBP5, CALR, SLC7A6, PHF6, SMARCA4, SLC66A2, RAI1, MLXIP,
CTSH, E2F1, MRPL30, SLC39A3, KDM7A, LDHA, HOXB13, SHROOM3, BTG1, MT-CO2, CDCA5, ITPR1, DOLK, DHX30, NOL9, UBB, TANC1, ATAD3A, POLA2, CNOT12, HSPA14, STRADA, AKIRIN1, UBE3B, BTBD2,
SLC25A39, TFDP1, RRM1, HSBP1L1, BAX, DPP9, KLHL22, PER3, MAGEA8, MTMR12, NCAPD2, TK2, DOCK4, PODXL, IFITM2, RFC4, RANGAP1, PCDH11Y, EIF2B5, PCDH11X, FDPS, ANKRD13D, PGAM5, REL, MME,
ZDHHC5, SLC44A4, TRIP10, PGAP6, NOCT, CMIP, TMED4, GATA2, DGKH, GALE, MAGEA2B, CAPN15, TTC6, NAALAD2, HES1, CALCRL, MEX3C, TUFM, MKNK2, RCC1L, MYH9, DDX28, NUP205, UBA7, CABIN1,
ASAP2, B3GAT3, ALDH18A1, TUBB, GTF2H2C_2, ZBTB7B, TMEM131L, MUL1, KDM6B, MMP15, SNRNP40, USP6, PPP6R2, GTF3C2, SNRPA1, RNPS1, PGAM1, ZNF266, BZW2, POM121C, CPSF1, PPFIBP2, NR4A1, PHAF1, CAPRIN2,
ALDH1B1, SERF2, STARD3, TRIM38, PIK3CD, COL3A1, AMER1, TRAK1, CLDND2, PTGER4, HSPA1B, TUBGCP6, TNFRSF10B, SLBP, MAGEA11, PRKAR2A, FBXO24, COQ8A, PHLPP2, BRD3, RABL6, CLIP1, NAA40, PRPF38A, LCOR,
RBM15B, TBC1D20, STK4, ZNFX1, PRR15L, NIBAN2, CHAF1A, ACVR2B, HNRNPD, SESN3, BRD4, RESF1, PARD3, RRP1, TIMM21, MT1X, AGFG2, ST3GAL1, ST3GAL4, BSG, POM121B, EFTUD2, ALDH4A1, SACK1F, NPPC,
BMAL1, TST, GLUL, ESRP2, ACAD8, FOXN3, BCL3, GCNT2, CENPP

Gene list: PMC6941881-mmc5.xlsx-up DEGs-AAK1 AAK1
Study: PMC6941881
